Transcription factor: GZF1 (GDNF inducible zinc finger protein 1)
Species: Homo sapiens
Database: ChEA3, GTEx co-expression library
Content: the 300 genes whose expression follows the factor's most closely across GTEx samples

Co-expressed genes (300):
SLC2A3 OSM CARD19 GTPBP1 JMJD6 CDADC1 ARAP1-AS2 ING1 NLRP3 FAM53C PLAUR LINC00299 FCAR AGTPBP1 RELT KIR3DX1 ELL CYTIP H1-3 TNFRSF1B DHX34 HCAR3 SRA1 BORCS5 H2AC20
CDKN2D H2BC18 MYBL1 KIR2DL4 C5AR1 SLA2 CTNND1 KIR3DL2 PTPRF PXT1 GZMB ZFAND3 KLRC3 CD300E H1-4 KIR2DL3 RABGEF1 SH2D2A MXD1 NINJ1 H3C13 SAMD3 KLRD1 TBC1D7 KIR2DL1
SYTL3 AGO2 LPIN3 RPL11 DIABLO KIR3DL1 SLC45A4 CEP78 H3C4 RYBP NFYA USP32 NFKBID PAIP2 PRF1 ZNF433-AS1 GZMM PRSS57 CXCR4 VPS18 NUP58 FASLG AMN1 XCL2 TBX21
PYHIN1 CD247 NSMCE3 CD7 KLRG1 KLRB1 CTSW FCRL6 EOMES TBC1D25 UBE2M HBA2 TREM1 HCAR2 TSPAN32 SH2D1B NT5M RLF PHACTR1 KLRF1 H2AC18 RPL7 NKG7 C9orf72 RAB33A
PLEK DENND1A ARID3B NCR3 CREM SNORD89 RPS7 RPL23 PCGF5 YY1AP1 CD300A UBE2F RRN3P2 NTNG2 LCP2 H2BC20P SELENOK TMIGD2 CXorf65 KIR2DS4 TMEM170B SLC36A4 PIP4P2 RAB20 CD244
PTBP1 LIM2 PDE6D MED12L RUBCNL CEP63 ARHGAP26 GZMH BLTP3B PHF21A HAGH UIMC1 AFDN KIF21B HBB H2AC21 SH2D1A ADAM15 LRIG3 ADGRG3 HCST RPL26 RPL10A RTF2 HBD
WDR11 NFIL3 PAF1 C5orf58 H2BC11 RPL34 ATG3 KLHL15 RPL6 NCR1 GNA13 ZNF394 TTC16 SLC25A19 UBAP1 CDC34 CCNH CLDND2 PXN-AS1 CXCL8 HAVCR2 CD160 SAP30 TECPR2 DLEU2
LAIR2 SLC15A4 CDH1 FMNL1 PTPN7 DHX15 CEACAM8 CSRNP1 PRMT2IP EMD RPS3A CD96 PPP2R3C KLRC4 S1PR5 RPS15A YPEL5 ARMH1 BPI RPS24 QARS GPR18 PCED1B-AS1 OSBP2 RPL36A
XCL1 RBM15 MAP1LC3B CA5BP1 CHST11 TIGIT TMEM71 ZNF143 KCNA3 RPL17 NME2 STAT4 RPL14 ZAP70 EXOSC4 PRP4K MPP1 HECTD3 RPL27 RPL35 MATK HBA1 ASCC1 CNOT12 VPS36
RPL27A KDF1 FBXL13 JAZF1 CD300LB H1-5 PLEKHM3 ANKRD44 ASTL TAGAP SPNS3 SPINT1-AS1 LINC00298 ARL8A AKIRIN2 GAB2 H2BC4 TZMP1 MIR646HG H2AC6 SHISAL2A COLQ NAPA-AS1 RPL41 SNHG29
GZMA FKBP8 EOLA1 USP37 EGFR MIR3909 POU5F1P3 RPS14 PRRG2 DGCR11 STK10 JOSD1 SIK3 GLA LINC00664 ARHGAP26-IT1 GUK1 MEFV NSMCE4A EFNB1 PADI4 LINC01882 C11orf21 AP1M2 ARRB2
NPRL3 CRB3 SH2B2 TBC1D10B CAPN1 CMC2 LENG1 ZEB2-AS1 FBXL20 LUCAT1 SLTM ERBB2 UBBP4 PDK3 UBXN2B PILRA ATG2A KLRK1 FCN1 TXK MCOLN1 CCSER2 LINC00882 ESRP1 LEPROTL1
